hypotonic salinity response
Danio rerio, Gene Ontology annotations

Any process that results in a change in state or activity of a cell or an organism (in terms of movement, secretion, enzyme production, gene expression, etc.) as a result of detection of, or exposure to, a decrease in the concentration of salt (particularly but not exclusively sodium and chloride ions) in the environment.

Identifier: GO:0042539
Synonyms: response to hypotonic salt stress
Parent terms: is a hypotonic response; is a response to salt stress
Aspect: biological process
Evidence codes: IDA direct assay

Genes annotated directly (5):
- ca2 (carbonic anhydrase 2): acts upstream of or within, IDA PMID:17299134
- cahz (carbonic anhydrase): acts upstream of or within, IDA PMID:17299134
- slc31a1 (solute carrier family 31 member 1): acts upstream of or within, IDA PMID:17299134
- slc9a2 (solute carrier family 9 member 2): acts upstream of or within, IDA PMID:17299134
- trpv6 (transient receptor potential cation channel, subfamily V, member 6): acts upstream of or within, IDA PMID:17299134
